disordered domain specific binding
Arabidopsis thaliana, Gene Ontology annotations

Binding to a disordered domain of a protein.

Identifier: GO:0097718
Parent terms: is a protein domain specific binding
Aspect: molecular function
Evidence codes: IPI physical interaction

Genes annotated directly (3):
- CAO (chloroplast signal recognition particle component (CAO)): enables, IPI with ALB3 PMID:20018841
- PRK (phosphoribulokinase): enables, IPI with CP12-2 PMID:16258009; IPI with CP12-2 PMID:17947231
- GAPA (glyceraldehyde 3-phosphate dehydrogenase A subunit): enables, IPI with CP12-2 PMID:16258009; IPI with CP12-2 PMID:17947231; IPI with CP12-2 PMID:22514274
